Organism: Sus scrofa
Source: Gene Ontology annotations
Aspect: biological process
Evidence codes: IEA electronic annotation

Genes annotated directly (3):
- HTR2A (5-hydroxytryptamine receptor 2A): involved in, IEA
- HTR2B (5-hydroxytryptamine receptor 2B): involved in, IEA
- HTR2C (5-hydroxytryptamine receptor 2C): involved in, IEA

GO term: positive regulation of phosphatidylinositol biosynthetic process
Any process that increases the frequency, rate or extent of the chemical reactions and pathways resulting in the formation of phosphatidylinositol.
Identifier: GO:0010513
Parent terms: is a regulation of phosphatidylinositol biosynthetic process; is a positive regulation of phospholipid biosynthetic process
Regulates: positively regulates phosphatidylinositol biosynthetic process
